# establishment of blood-retinal barrier

Organism: Homo sapiens
Source: Gene Ontology annotations
Aspect: biological process
Evidence codes: IMP mutant phenotype; ISS sequence or structural similarity

Establishment of the barrier between the blood and the retina. The blood-retinal barrier is located at two levels, forming an outer barrier in the retinal pigment epithelium and an inner barrier in the endothelial membrane of the retinal vessels. Both these membranes have tight junctions of the 'nonleaky' type.

Genes annotated directly (1):
- CLDN5 (claudin 5): involved in, IMP (occurs in retinal blood vessel endothelial cell; occurs in retinal pigment epithelial cell) PMID:25323998

Shown not to apply (1):
- MFSD2A (MFSD2 lysolipid transporter A, lysophospholipid): involved in, ISS

Identifier: GO:1990963
Synonyms: establishment of blood-retina barrier
Parent terms: is a cell development
